Organism: Mus musculus
Source: miEAA, miRTarBase mature

microRNAs (6):
mmu-miR-30e-5p, mmu-miR-26a-5p, mmu-miR-20a-5p, mmu-miR-155-5p, mmu-miR-425-5p, mmu-miR-17-5p

microRNA set: Trp53inp1
